Organism: Xenopus laevis
Source: Gene Ontology annotations
Aspect: molecular function
Evidence codes: IEA electronic annotation

Genes annotated directly: enables, IEA (4):
kdm3a.L kdm3a.S kdm3b.L kdm3b.S

GO term: histone H3K9me/H3K9me2 demethylase activity
Catalysis of the removal of a methyl group from a di or a monomethyl-lysine residue at position 9 of the histone H3 protein. This is a dioxygenase reaction that is dependent on Fe(II) and 2-oxoglutarate.
Identifier: GO:0140683
Synonyms: histone H3-di/monomethyl-lysine-9 demethylase activity
Parent terms: is a 2-oxoglutarate-dependent dioxygenase activity; is a histone H3K9 demethylase activity
